Organism: Homo sapiens
Source: Harmonizome dataset Pathway Commons Protein-Protein Interactions
Set type: interacting protein
Association: protein-protein associations from low-throughput or high-throughput protein-protein interaction data
Measurement: association by data aggregation

Genes (24):
ASL, BIN1, DYNC1I1, UBC, ACTN3, CSNK1E, AMPH, GCKR, LNX1, HSPA8, ASCC2, PTK2, KLRC2, HDAC6, POT1, RNF183, PRKN, FXR2, BCL2L1, TERF1, GCK, ACTN1, PCNX4, ATP5MF

Set: FBP1
fructose-1,6-bisphosphatase 1. Fructose-1,6-bisphosphatase 1, a gluconeogenesis regulatory enzyme, catalyzes the hydrolysis of fructose 1,6-bisphosphate to fructose 6-phosphate and inorganic phosphate. Fructose-1,6-diphosphatase deficiency is associated with hypoglycemia and metabolic acidosis. [provided by RefSeq, Jul 2008] (NCBI Entrez Gene Database, 2203)
Link: http://www.ncbi.nlm.nih.gov/gene/2203
